Organism: Homo sapiens
Source: miEAA, GO Annotations indirect mature

microRNAs (642):
hsa-miR-6873-3p, hsa-miR-665, hsa-miR-378j, hsa-miR-6749-3p, hsa-miR-3688-3p, hsa-miR-6758-5p, hsa-miR-767-3p, hsa-miR-4728-5p, hsa-miR-302d-5p, hsa-miR-6794-5p, hsa-miR-1297, hsa-miR-203b-5p, hsa-miR-4266, hsa-miR-4635, hsa-miR-6760-5p, hsa-miR-6764-5p, hsa-miR-539-3p, hsa-miR-4533, hsa-miR-199a-3p, hsa-miR-1305, hsa-miR-4732-5p, hsa-miR-190a-3p, hsa-miR-30a-5p, hsa-miR-125a-5p, hsa-miR-4685-3p,
hsa-miR-627-5p, hsa-miR-574-5p, hsa-miR-503-5p, hsa-miR-3934-3p, hsa-miR-3142, hsa-miR-5584-3p, hsa-miR-3689f, hsa-miR-6805-5p, hsa-miR-93-3p, hsa-miR-497-5p, hsa-miR-33a-5p, hsa-miR-6817-3p, hsa-miR-512-5p, hsa-miR-373-5p, hsa-miR-548ah-3p, hsa-miR-107, hsa-miR-148a-5p, hsa-miR-6799-5p, hsa-miR-124-5p, hsa-miR-3148, hsa-miR-4513, hsa-miR-875-3p, hsa-miR-6740-3p, hsa-miR-6750-5p, hsa-miR-222-5p,
hsa-miR-7159-5p, hsa-miR-6884-3p, hsa-miR-4778-3p, hsa-miR-22-3p, hsa-miR-7154-3p, hsa-miR-4680-5p, hsa-miR-548x-5p, hsa-miR-3151-5p, hsa-miR-433-3p, hsa-miR-4268, hsa-miR-3665, hsa-miR-130a-3p, hsa-miR-3689b-5p, hsa-miR-8073, hsa-miR-6722-3p, hsa-miR-3122, hsa-miR-20a-5p, hsa-miR-519a-3p, hsa-miR-215-5p, hsa-miR-183-3p, hsa-miR-6718-5p, hsa-miR-4685-5p, hsa-miR-7703, hsa-miR-4520-3p, hsa-miR-6877-3p,
hsa-miR-3137, hsa-miR-1207-5p, hsa-miR-5697, hsa-miR-548az-5p, hsa-miR-3130-3p, hsa-miR-6870-5p, hsa-miR-3689a-5p, hsa-miR-6819-3p, hsa-miR-548z, hsa-miR-5197-3p, hsa-miR-5692c, hsa-miR-6822-5p, hsa-miR-660-3p, hsa-miR-657, hsa-miR-410-3p, hsa-miR-548ab, hsa-miR-6818-5p, hsa-miR-4791, hsa-miR-6825-5p, hsa-miR-140-5p, hsa-miR-454-5p, hsa-miR-1238-5p, hsa-miR-892b, hsa-miR-5006-3p, hsa-miR-548a-5p,
hsa-miR-5688, hsa-miR-495-3p, hsa-miR-17-5p, hsa-miR-765, hsa-miR-526b-5p, hsa-miR-650, hsa-miR-4766-5p, hsa-miR-103b, hsa-miR-6126, hsa-miR-4670-3p, hsa-miR-195-5p, hsa-miR-4257, hsa-miR-548d-3p, hsa-miR-7854-3p, hsa-miR-429, hsa-miR-4753-3p, hsa-miR-521, hsa-miR-1909-3p, hsa-miR-5693, hsa-miR-651-3p, hsa-miR-4695-3p, hsa-miR-5698, hsa-miR-301b-3p, hsa-miR-4452, hsa-miR-4716-3p,
hsa-miR-183-5p, hsa-miR-223-5p, hsa-miR-548n, hsa-miR-4260, hsa-miR-6511b-5p, hsa-miR-1264, hsa-miR-519c-3p, hsa-miR-486-5p, hsa-miR-6507-3p, hsa-miR-615-3p, hsa-miR-548ap-5p, hsa-miR-3133, hsa-miR-3198, hsa-miR-4447, hsa-miR-548b-5p, hsa-miR-4749-3p, hsa-miR-548ar-5p, hsa-miR-548ae-5p, hsa-miR-646, hsa-miR-4279, hsa-miR-324-3p, hsa-miR-452-5p, hsa-miR-8081, hsa-miR-3155a, hsa-miR-4477a,
hsa-miR-505-3p, hsa-miR-342-3p, hsa-miR-6769a-3p, hsa-miR-511-3p, hsa-miR-3129-5p, hsa-miR-4291, hsa-miR-508-5p, hsa-miR-4294, hsa-miR-509-5p, hsa-miR-216a-3p, hsa-miR-195-3p, hsa-miR-4482-5p, hsa-miR-133a-3p, hsa-miR-8054, hsa-miR-3908, hsa-miR-1205, hsa-miR-4455, hsa-miR-23b-3p, hsa-miR-372-5p, hsa-miR-432-5p, hsa-miR-4465, hsa-miR-548aj-3p, hsa-miR-320a-3p, hsa-miR-6882-3p, hsa-miR-324-5p,
hsa-miR-3913-5p, hsa-miR-1277-5p, hsa-miR-4481, hsa-miR-526b-3p, hsa-miR-5572, hsa-miR-99a-5p, hsa-miR-502-3p, hsa-miR-8070, hsa-miR-892c-3p, hsa-miR-6083, hsa-miR-3689d, hsa-miR-4793-3p, hsa-miR-3190-5p, hsa-miR-204-5p, hsa-miR-3124-3p, hsa-miR-6814-5p, hsa-miR-4684-5p, hsa-miR-548ay-5p, hsa-miR-6871-3p, hsa-miR-625-5p, hsa-miR-6867-5p, hsa-miR-4525, hsa-miR-8063, hsa-miR-3668, hsa-miR-3916,
hsa-miR-4735-5p, hsa-miR-10b-5p, hsa-miR-29a-3p, hsa-miR-6857-3p, hsa-miR-4519, hsa-miR-5682, hsa-miR-4531, hsa-miR-16-5p, hsa-miR-3619-5p, hsa-miR-1910-3p, hsa-miR-6864-3p, hsa-miR-4418, hsa-miR-376a-5p, hsa-miR-4658, hsa-miR-20b-3p, hsa-miR-1226-5p, hsa-miR-4323, hsa-miR-5002-3p, hsa-miR-6846-5p, hsa-miR-7705, hsa-miR-205-5p, hsa-miR-20b-5p, hsa-miR-2861, hsa-miR-548t-3p, hsa-miR-5590-3p,
hsa-miR-6715b-5p, hsa-miR-3670, hsa-miR-3652, hsa-miR-3681-3p, hsa-miR-4723-5p, hsa-miR-4693-5p, hsa-miR-221-5p, hsa-miR-6893-3p, hsa-miR-3612, hsa-miR-199b-3p, hsa-miR-500a-3p, hsa-miR-377-5p, hsa-miR-4769-3p, hsa-miR-548k, hsa-miR-4695-5p, hsa-miR-4743-3p, hsa-miR-7-2-3p, hsa-miR-301a-3p, hsa-miR-548aw, hsa-miR-3156-5p, hsa-miR-4709-5p, hsa-miR-486-3p, hsa-miR-6803-5p, hsa-miR-4302, hsa-miR-130b-3p,
hsa-miR-3922-5p, hsa-miR-4318, hsa-miR-6514-5p, hsa-miR-548aq-5p, hsa-miR-1827, hsa-miR-92a-2-5p, hsa-miR-3187-3p, hsa-miR-212-3p, hsa-miR-145-5p, hsa-miR-7159-3p, hsa-miR-4677-3p, hsa-miR-500b-3p, hsa-miR-4724-5p, hsa-miR-4438, hsa-miR-4665-5p, hsa-miR-193b-3p, hsa-miR-1301-3p, hsa-miR-4516, hsa-miR-545-3p, hsa-miR-4433b-3p, hsa-miR-1258, hsa-miR-5193, hsa-miR-637, hsa-miR-760, hsa-miR-194-3p,
hsa-miR-6811-3p, hsa-miR-200c-3p, hsa-miR-5580-3p, hsa-miR-203a-3p, hsa-miR-548aj-5p, hsa-miR-32-5p, hsa-miR-6720-5p, hsa-miR-548as-5p, hsa-miR-7156-3p, hsa-miR-6832-3p, hsa-miR-6770-5p, hsa-miR-6832-5p, hsa-miR-3201, hsa-miR-142-3p, hsa-miR-6734-5p, hsa-miR-4755-5p, hsa-miR-1294, hsa-miR-6849-3p, hsa-miR-4484, hsa-miR-6836-5p, hsa-miR-6855-3p, hsa-miR-6730-3p, hsa-miR-423-5p, hsa-miR-371a-5p, hsa-miR-4422,
hsa-miR-127-5p, hsa-miR-4773, hsa-miR-4512, hsa-miR-93-5p, hsa-miR-4768-3p, hsa-miR-6132, hsa-miR-147b-3p, hsa-miR-570-3p, hsa-miR-29c-3p, hsa-miR-218-5p, hsa-miR-6752-5p, hsa-miR-548c-3p, hsa-miR-6856-5p, hsa-miR-3666, hsa-miR-519b-3p, hsa-miR-196b-5p, hsa-miR-142-5p, hsa-miR-3686, hsa-miR-4745-5p, hsa-miR-3691-3p, hsa-miR-3136-5p, hsa-miR-335-5p, hsa-miR-4716-5p, hsa-miR-6771-3p, hsa-miR-3606-3p,
hsa-miR-548ac, hsa-miR-136-5p, hsa-miR-5680, hsa-miR-143-5p, hsa-miR-3927-5p, hsa-miR-103a-3p, hsa-miR-203b-3p, hsa-miR-5010-5p, hsa-miR-15a-5p, hsa-miR-4504, hsa-miR-193a-3p, hsa-miR-548am-3p, hsa-miR-548f-5p, hsa-miR-4758-3p, hsa-miR-6835-3p, hsa-miR-448, hsa-miR-559, hsa-miR-23a-3p, hsa-miR-4652-3p, hsa-miR-15b-5p, hsa-miR-19b-3p, hsa-miR-214-3p, hsa-miR-450a-1-3p, hsa-miR-548an, hsa-miR-29b-3p,
hsa-miR-122-5p, hsa-miR-8055, hsa-miR-513c-3p, hsa-miR-3171, hsa-miR-222-3p, hsa-miR-370-3p, hsa-miR-485-3p, hsa-miR-922, hsa-miR-548d-5p, hsa-miR-3689e, hsa-miR-106b-5p, hsa-miR-216b-5p, hsa-miR-766-3p, hsa-miR-152-3p, hsa-miR-8061, hsa-miR-21-5p, hsa-miR-527, hsa-miR-18a-3p, hsa-miR-874-3p, hsa-miR-5703, hsa-miR-6129, hsa-miR-6859-5p, hsa-miR-8086, hsa-miR-6128, hsa-miR-5589-5p,
hsa-miR-616-5p, hsa-miR-4446-5p, hsa-miR-371b-5p, hsa-miR-548ak, hsa-miR-1468-3p, hsa-miR-4529-5p, hsa-miR-4439, hsa-miR-200b-3p, hsa-miR-369-3p, hsa-miR-3157-3p, hsa-miR-6848-3p, hsa-miR-6864-5p, hsa-miR-3973, hsa-miR-4269, hsa-miR-3156-3p, hsa-miR-4534, hsa-miR-410-5p, hsa-miR-4524a-5p, hsa-miR-4433a-3p, hsa-miR-455-3p, hsa-miR-4510, hsa-miR-769-3p, hsa-miR-6790-5p, hsa-miR-26b-5p, hsa-miR-6512-3p,
hsa-miR-888-3p, hsa-miR-548h-3p, hsa-miR-6843-3p, hsa-miR-1-3p, hsa-miR-6807-5p, hsa-miR-7111-5p, hsa-miR-891b, hsa-miR-18b-3p, hsa-miR-32-3p, hsa-miR-2467-3p, hsa-miR-3675-3p, hsa-miR-495-5p, hsa-miR-548ap-3p, hsa-miR-6740-5p, hsa-miR-8066, hsa-miR-216a-5p, hsa-miR-374a-5p, hsa-miR-6851-5p, hsa-miR-5089-3p, hsa-miR-5010-3p, hsa-miR-1299, hsa-miR-7110-3p, hsa-miR-6847-5p, hsa-miR-548g-5p, hsa-miR-548p,
hsa-miR-152-5p, hsa-miR-6804-3p, hsa-miR-520d-5p, hsa-miR-501-3p, hsa-miR-548j-5p, hsa-miR-5685, hsa-miR-548t-5p, hsa-miR-130b-5p, hsa-miR-877-3p, hsa-miR-141-3p, hsa-miR-3121-5p, hsa-miR-10a-5p, hsa-miR-16-2-3p, hsa-miR-548av-5p, hsa-miR-4761-5p, hsa-miR-6817-5p, hsa-miR-4264, hsa-miR-5692b, hsa-miR-106a-5p, hsa-miR-7-1-3p, hsa-miR-4679, hsa-miR-98-5p, hsa-miR-140-3p, hsa-miR-4780, hsa-miR-3125,
hsa-miR-6837-5p, hsa-miR-5047, hsa-miR-1183, hsa-let-7a-5p, hsa-miR-130a-5p, hsa-miR-1229-3p, hsa-miR-1289, hsa-miR-4309, hsa-miR-374b-5p, hsa-miR-5011-5p, hsa-miR-6835-5p, hsa-miR-548am-5p, hsa-miR-421, hsa-miR-3119, hsa-miR-4536-5p, hsa-miR-4274, hsa-miR-4272, hsa-miR-149-3p, hsa-miR-548au-5p, hsa-miR-4328, hsa-miR-498-5p, hsa-miR-181d-5p, hsa-miR-6133, hsa-miR-1260b, hsa-miR-4287,
hsa-miR-548c-5p, hsa-miR-676-5p, hsa-miR-7110-5p, hsa-miR-936, hsa-miR-4662a-3p, hsa-miR-6793-5p, hsa-miR-1245b-5p, hsa-miR-155-5p, hsa-miR-548w, hsa-miR-4779, hsa-miR-6130, hsa-miR-450a-2-3p, hsa-miR-1915-3p, hsa-miR-153-3p, hsa-miR-6751-5p, hsa-miR-6780b-3p, hsa-miR-6776-5p, hsa-miR-548ae-3p, hsa-miR-4524b-5p, hsa-miR-320e, hsa-miR-548i, hsa-miR-4690-3p, hsa-miR-4474-5p, hsa-miR-802, hsa-miR-3912-3p,
hsa-miR-548y, hsa-miR-548h-5p, hsa-miR-125b-5p, hsa-miR-409-3p, hsa-miR-7109-5p, hsa-miR-663a, hsa-miR-192-5p, hsa-miR-873-3p, hsa-miR-3918, hsa-miR-92a-3p, hsa-miR-210-3p, hsa-miR-4255, hsa-miR-6883-5p, hsa-miR-211-5p, hsa-miR-361-3p, hsa-miR-134-5p, hsa-miR-4760-5p, hsa-miR-4797-3p, hsa-miR-548bb-5p, hsa-miR-6127, hsa-miR-346, hsa-miR-892a, hsa-miR-4650-5p, hsa-miR-4662a-5p, hsa-miR-6834-5p,
hsa-miR-3672, hsa-miR-548o-5p, hsa-miR-6499-3p, hsa-miR-3118, hsa-miR-181a-5p, hsa-miR-6793-3p, hsa-miR-7154-5p, hsa-miR-4430, hsa-miR-548aa, hsa-miR-548aq-3p, hsa-miR-4316, hsa-miR-4727-5p, hsa-miR-595, hsa-miR-6812-3p, hsa-miR-488-3p, hsa-miR-548e-5p, hsa-miR-186-5p, hsa-miR-7106-5p, hsa-miR-4681, hsa-miR-3202, hsa-miR-200a-3p, hsa-miR-532-3p, hsa-miR-1224-3p, hsa-miR-454-3p, hsa-miR-3130-5p,
hsa-miR-504-3p, hsa-miR-3977, hsa-miR-3135b, hsa-miR-302b-5p, hsa-miR-6811-5p, hsa-miR-519d-3p, hsa-miR-6124, hsa-miR-6848-5p, hsa-miR-562, hsa-miR-19a-3p, hsa-miR-6830-3p, hsa-miR-8082, hsa-miR-509-3-5p, hsa-miR-1252-5p, hsa-miR-4676-3p, hsa-miR-6839-5p, hsa-miR-6808-3p, hsa-miR-624-3p, hsa-miR-6735-3p, hsa-miR-1275, hsa-miR-100-5p, hsa-miR-3185, hsa-miR-6516-5p, hsa-miR-6887-3p, hsa-miR-26a-5p,
hsa-miR-6875-3p, hsa-miR-9-5p, hsa-miR-6791-3p, hsa-miR-6513-5p, hsa-miR-1257, hsa-miR-3179, hsa-miR-4434, hsa-miR-656-3p, hsa-miR-4472, hsa-miR-539-5p, hsa-miR-758-3p, hsa-miR-580-3p, hsa-let-7b-5p, hsa-miR-424-5p, hsa-miR-150-5p, hsa-miR-767-5p, hsa-miR-553, hsa-miR-377-3p, hsa-miR-128-3p, hsa-miR-4295, hsa-miR-6089, hsa-miR-6838-5p, hsa-miR-3155b, hsa-miR-484, hsa-miR-3940-5p,
hsa-miR-6086, hsa-miR-6854-5p, hsa-miR-518a-5p, hsa-miR-548x-3p, hsa-miR-6829-3p, hsa-miR-6504-3p, hsa-miR-6785-5p, hsa-miR-188-3p, hsa-miR-4659b-3p, hsa-miR-1306-5p, hsa-miR-1296-3p, hsa-miR-3126-5p, hsa-miR-4632-3p, hsa-miR-524-5p, hsa-miR-513a-3p, hsa-miR-4758-5p, hsa-miR-4507, hsa-miR-29b-2-5p, hsa-miR-5582-3p, hsa-miR-1972, hsa-miR-147a, hsa-miR-548ad-5p, hsa-miR-197-3p, hsa-miR-542-3p, hsa-miR-761,
hsa-miR-506-3p, hsa-miR-124-3p, hsa-miR-335-3p, hsa-miR-4511, hsa-miR-4714-3p, hsa-miR-589-3p, hsa-miR-623, hsa-miR-4659a-3p, hsa-miR-23c, hsa-miR-6511a-5p, hsa-miR-4460, hsa-miR-6768-3p, hsa-miR-6842-5p, hsa-miR-6875-5p, hsa-miR-548j-3p, hsa-miR-7151-3p, hsa-miR-548bb-3p

microRNA set: basement membrane (GO:0005604)
